# utilization of carbon source: normal (extra-virgin olive oil)

Organism: Candida albicans SC5314
Source: Candida Genome Database phenotype annotations

Genes whose perturbation gives this phenotype (2):
- CAT8 (DNA-binding transcription factor): null, homozygous diploid, classical genetics PMID:19700635
- ADR1 (DNA-binding transcription factor): null, homozygous diploid, classical genetics PMID:19700635

Parent terms: is a utilization of carbon source: normal
